Disease: Neurodevelopmental Disorder with Progressive Microcephaly, Spasticity, and Brain Anomalies
Species: Homo sapiens
Database: Rat Genome Database disease ontology annotations
Description: An autosomal recessive neurodevelopmental disorder characterized by infantile onset of progressive microcephaly and spasticity and severe global developmental delay resulting in profound mental retardation and severely impaired or absent motor function. (OMIM)
Identifier: DOID:9006140
Synonyms: NDMSBA; PLAA-related condition
Parent terms: is a microcephaly; is a Neurodevelopmental Disorders
Evidence codes: IAGP association of genotype and phenotype

Genes annotated directly (2):
- TRAPPC4 (trafficking protein particle complex subunit 4): IAGP from ClinVar PMID:25741868
- PLAA (phospholipase A2 activating protein): IAGP from ClinVar; IAGP from OMIM; IAGP from ClinVar PMID:25741868; 1 more
